carnitine O-acetyltransferase activity
Mus musculus, Gene Ontology annotations

Catalysis of the reaction: acetyl-CoA + carnitine = (R)-O-acetylcarnitine + CoA.

Identifier: GO:0004092
Parent terms: is a carnitine O-acyltransferase activity; is a O-acetyltransferase activity
Aspect: molecular function
Evidence codes: IBA biological aspect of ancestor; IEA electronic annotation; ISO sequence orthology; ISS sequence or structural similarity

Genes annotated directly (1):
- Crat (carnitine acetyltransferase): enables, IEA; ISS; IBA; ISO
